Relations of Homo sapiens PAWR in MSigDB transcription factor motif sets, through Pathway Commons

PAWR has its expression controlled by FOXO4; JUN.